Relations of Homo sapiens LGI1 in curated interaction databases, through Pathway Commons

LGI1 interacts with ABCF3 (BioGRID) [PMID 33961781]; ACTR8 (BioGRID) [PMID 33961781]; ADAM22 (BioGRID/HPRD) [PMID 16990550, 33961781]; ADAMTS2 (BioGRID) [PMID 33961781]; ANKLE2 (BioGRID) [PMID 33961781]; APAF1 (BioGRID) [PMID 33961781]; ARSK (BioGRID) [PMID 33961781]; BANP (BioGRID) [PMID 33961781]; CAMK4 (BioGRID) [PMID 33961781]; CHST12 (BioGRID) [PMID 33961781]; CHTF18 (BioGRID) [PMID 33961781]; CLIC6 (IntAct) [PMID 35914814]; COASY (BioGRID) [PMID 33961781]; DHFR (BioGRID) [PMID 33961781]; DLG4 (BioGRID/HPRD) [PMID 16990550]; DSCC1 (BioGRID) [PMID 33961781]; DUSP14 (BioGRID) [PMID 33961781]; DYNC2H1 (BioGRID) [PMID 33961781]; EDEM3 (BioGRID) [PMID 33961781]; ELF2 (BioGRID) [PMID 33961781]; EOGT (BioGRID) [PMID 33961781]; FBXO7 (BioGRID) [PMID 33961781]; FUT11 (BioGRID) [PMID 33961781]; GAK (BioGRID) [PMID 33961781]; HSPA14 (BioGRID) [PMID 33961781].
LGI1 interacts with HYAL2 (BioGRID) [PMID 33961781]; IL17RA (BioGRID) [PMID 33961781]; LRFN3 (BioGRID) [PMID 33961781]; LRP1B (BioGRID) [PMID 33961781]; LRP5 (BioGRID) [PMID 33961781]; MAPRE2 (BioGRID) [PMID 33961781]; MTR (BioGRID) [PMID 33961781]; NAGLU (BioGRID) [PMID 33961781]; OGA (BioGRID) [PMID 33961781]; OXSR1 (BioGRID) [PMID 33961781]; P3H3 (BioGRID) [PMID 33961781]; PMVK (BioGRID) [PMID 33961781]; POGLUT1 (BioGRID) [PMID 33961781]; PRPF6 (BioGRID) [PMID 33961781]; RAD17 (BioGRID) [PMID 33961781]; RGPD5 (BioGRID) [PMID 33961781]; RGPD6 (BioGRID) [PMID 33961781]; SKP2 (BioGRID) [PMID 33961781]; STIM1 (BioGRID) [PMID 33961781]; STK39 (BioGRID) [PMID 33961781]; STXBP4 (BioGRID) [PMID 33961781]; SUN2 (BioGRID) [PMID 33961781]; TMED4 (BioGRID) [PMID 33961781]; TOR3A (BioGRID) [PMID 33961781]; TRIP12 (BioGRID) [PMID 33961781].
LGI1 interacts with ZNHIT6 (BioGRID) [PMID 33961781].
LGI1 is in a complex with ADAM22 (CORUM) [PMID 29670100].